Organism: Bos taurus
Source: Gene Ontology annotations
Aspect: biological process
Evidence codes: IEA electronic annotation

Genes annotated directly (1):
- SDC1 (syndecan 1): involved in, IEA

GO term: myoblast development
The process whose specific outcome is the progression of the myoblast over time, from its formation to the mature structure. A myoblast is a mononucleate cell type that, by fusion with other myoblasts, gives rise to the myotubes that eventually develop into skeletal muscle fibers.
Identifier: GO:0048627
Parent terms: is a cell development; part of myoblast differentiation
